coumarin
Homo sapiens, DSigDB

Evidence: PubChem bioassay activity

Targets (3):
- NFE2L2 (NFE2 like bZIP transcription factor 2): Potency 501.187 uM
- NR1I2 (nuclear receptor subfamily 1 group I member 2): Potency 1258.93 uM
- ESR1 (estrogen receptor 1): Potency 18.8336 uM
